# Ischemic stroke

Organism: Homo sapiens
Source: DisGeNET, curated associations
Class: Disease or Syndrome

Associated genes (4):
- GLA (galactosidase alpha): score 0.32; GENOMICS_ENGLAND; 1 papers
- APP (amyloid beta precursor protein): score 0.31; GENOMICS_ENGLAND; 1 papers
- COL3A1 (collagen type III alpha 1 chain): score 0.30; GENOMICS_ENGLAND; 1 papers
- ITM2B (integral membrane protein 2B): score 0.30; GENOMICS_ENGLAND; 1 papers

UMLS: C0948008
